Negative regulation of FGFR1 signaling
Homo sapiens, miEAA, miRPathDB Reactome mature

microRNAs (25):
- hsa-miR-376c-3p
- hsa-miR-4295
- hsa-miR-433-3p
- hsa-miR-6716-5p
- hsa-miR-584-5p
- hsa-miR-378a-3p
- hsa-miR-6846-3p
- hsa-miR-3666
- hsa-miR-7109-3p
- hsa-miR-140-5p
- hsa-miR-6859-3p
- hsa-miR-301b-3p
- hsa-miR-653-5p
- hsa-miR-216b-5p
- hsa-miR-96-3p
- hsa-miR-301a-3p
- hsa-miR-130a-3p
- hsa-miR-454-3p
- hsa-miR-7973
- hsa-miR-4643
- hsa-miR-548b-3p
- hsa-miR-2054
- hsa-miR-6826-5p
- hsa-miR-9-3p
- hsa-miR-550a-3p
